EPO signaling pathway
Homo sapiens, Harmonizome dataset PID Pathways

Erythropoietin (EPO) signaling is crucial for the production of blood cell or erythropoiesis and also plays important roles in wound healing and responses to neural injury. EPO is a glycoprotein hormone and also a cytokine whose receptor belongs to type I cytokine receptor. The pathway engages the Jak-Stat intracellular cascade. (Pathway Ontology, PW_0000987)

Link: http://public.ndexbio.org/#/network/20fe3c0e-6192-11e5-8ac5-06603eb7f303
Set type: pathway
Association: protein-pathway associations from curated pathways
Measurement: association by literature curation

Genes (33):
- BCL2 (BCL2 apoptosis regulator)
- BCL2L1 (BCL2 like 1)
- BTK (Bruton tyrosine kinase)
- CBL (Cbl proto-oncogene)
- CRKL (CRK like proto-oncogene, adaptor protein)
- EPO (erythropoietin)
- EPOR (erythropoietin receptor)
- GAB1 (GRB2 associated binding protein 1)
- GRB2 (growth factor receptor bound protein 2)
- HRAS (HRas proto-oncogene, GTPase)
- IRS2 (insulin receptor substrate 2)
- JAK2 (Janus kinase 2)
- LYN (LYN proto-oncogene, Src family tyrosine kinase)
- MAPK14 (mitogen-activated protein kinase 14)
- MAPK8 (mitogen-activated protein kinase 8)
- NFKB1 (nuclear factor kappa B subunit 1)
- PIK3R1 (phosphoinositide-3-kinase regulatory subunit 1)
- PLCG1 (phospholipase C gamma 1)
- PLCG2 (phospholipase C gamma 2)
- PTPN11 (protein tyrosine phosphatase non-receptor type 11)
- PTPN6 (protein tyrosine phosphatase non-receptor type 6)
- RAP1A (RAP1A, member of RAS oncogene family)
- RAPGEF1 (Rap guanine nucleotide exchange factor 1)
- SH2B3 (SH2B adaptor protein 3)
- SHC1 (SHC adaptor protein 1)
- SOCS3 (suppressor of cytokine signaling 3)
- SOS1 (SOS Ras/Rac guanine nucleotide exchange factor 1)
- STAT1 (signal transducer and activator of transcription 1)
- STAT5A (signal transducer and activator of transcription 5A)
- STAT5B (signal transducer and activator of transcription 5B)
- TEC (tec protein tyrosine kinase)
- TRPC6 (transient receptor potential cation channel subfamily C member 6)
- VAV2 (vav guanine nucleotide exchange factor 2)
